Disease: anaplastic large cell lymphoma
Species: Caenorhabditis elegans
Database: Alliance of Genome Resources disease annotations
Description: A non-Hodgkin lymphoma involving aberrant T-cells.
Identifier: DOID:0050744
Synonyms: anaplastic large-cell lymphomas; CD30+ Anaplastic Large Cell Lymphoma; CD30 Positive Anaplastic Large Cell Lymphoma; Ki 1 Lymphoma; Ki-1 Lymphomas; Lymphoma, Large-Cell, Ki-1
Parent terms: is a T-cell non-Hodgkin lymphoma
Evidence codes: IEA electronic annotation

Associated genes (1):
- jun-1 (BZIP domain-containing protein;Transcription factor jun-1): marker via orthology, IEA based on JUNB (Hsa)
